# hypertension; myocardial infarction

Organism: Homo sapiens
Source: Harmonizome dataset GAD Gene-Disease Associations
Set type: disease
Association: gene-disease associations curated from genetic association studies
Measurement: genetic association by data aggregation from genome-wide association and other genetic association studies

disease cluster belonging to disease group cardiovascular (Genetic Association Database)

Genes (12):
F7, BDKRB2, GNB3, AGT, ADRB2, AGTR2, KCNMA1, COMT, AGTR1, ACE, IL6ST, ADD1
